Organism: Candida albicans SC5314
Source: Gene Ontology annotations
Aspect: molecular function
Evidence codes: IBA biological aspect of ancestor; IEA electronic annotation

Genes annotated directly (3):
- UTR2 (Utr2p): enables, IBA
- CRH12 (Crh12p): enables, IBA
- CRH11 (transglycosylase): enables, IBA

Genes annotated directly: enables, IEA (19):
ALG1 ALG11 ALG2 CAALFM_C101360CA GLG2 MNN1 MNN11 MNN12 MNN13 MNN14 MNN15 MNN21 MNN22 MNN23 MNN24 MNN26 MNT4 SPT14 TRP4

Further genes annotated to more specific terms (78):
- ADE4 (amidophosphoribosyltransferase)
- ALG5 (dolichyl-phosphate beta-glucosyltransferase)
- ALG6 (dolichyl-P-Glc:Man(9)GlcNAc(2)-PP-dolichol alpha-1,3-glucosyltransferase)
- ALG8 (dolichyl-P-Glc:Glc1Man(9)GlcNAc(2)-PP-dolichol alpha-1,3-glucosyltransferase)
- ALG9 (dolichyl-P-Man:Man(6)GlcNAc(2)-PP-dolichol alpha-1,2-mannosyltransferase)
- ANP1 (Anp1p)
- APT1 (adenine phosphoribosyltransferase)
- AUR1 (inositol phosphorylceramide synthase)
- BMT1 (Bmt1p)
- BMT3 (Bmt3p)
- BMT5 (Bmt5p)
- BMT6 (Bmt6p)
- BMT7 (Bmt7p)
- BMT8 (Bmt8p)
- BMT9 (Bmt9p)
- CAALFM_C100810WA (N-acetylglucosaminyldiphosphodolichol N-acetylglucosaminyltransferase catalytic subunit)
- CAALFM_C104280CA (GPI-anchor transamidase)
- CAALFM_C107840WA (nicotinate-nucleotide diphosphorylase (carboxylating))
- CAALFM_C205050CA (glucose N-acetyltransferase)
- CAALFM_C306410CA (dolichyl-diphosphooligosaccharide--protein glycotransferase)
- CAALFM_C505020CA (dolichyl-diphosphooligosaccharide--protein glycotransferase)
- CAALFM_C505040WA (putative glycosylphosphatidylinositol-alpha 1,2 mannosyltransferase)
- CAALFM_C602940CA (uncharacterized protein)
- CAALFM_C604340WA (dolichyl-P-Man:Man(5)GlcNAc(2)-PP-dolichol alpha-1,3-mannosyltransferase)
- CHS1 (chitin synthase)
- CHS2 (chitin synthase I)
- CHS3 (chitin synthase)
- CHS8 (Chs8p)
- DIE2 (dolichyl-P-Glc:Glc(2)Man(9)GlcNAc(2)-PP-dolichol alpha-1,2- glucosyltransferase)
- DPM1 (dolichyl-phosphate beta-D-mannosyltransferase)
- DPM2 (Dpm2p)
- DPM3 (Dpm3p)
- DUG3 (glutamine amidotransferase subunit)
- ECM39 (dolichyl-P-Man:Man(7)GlcNAc(2)-PP-dolichol alpha-1,6-mannosyltransferase)
- FUR1 (uracil phosphoribosyltransferase)
- GAC1 (protein phosphatase regulator)
- GDB1 (bifunctional 4-alpha-glucanotransferase/amylo-alpha-1,6-glucosidase)
- GLC3 (1,4-alpha-glucan branching enzyme)
- GPH1 (glycogen phosphorylase)
- GPI1 (phosphatidylinositol N-acetylglucosaminyltransferase)
- GPI14
- GPI19 (phosphatidylinositol N-acetylglucosaminyltransferase)
- GSC1 (1,3-beta-glucan synthase)
- GSL1 (Gsl1p)
- GSL2 (Gsl2p)
- GSY1 (glycogen (starch) synthase)
- HIS1 (ATP phosphoribosyltransferase)
- HIS7 (imidazoleglycerol-phosphate synthase)
- HOC1 (alpha-1,6-mannosyltransferase)
- HPT1 (hypoxanthine phosphoribosyltransferase)
- HSX11 (Hsx11p)
- KRE5 (Kre5p)
- KTR2 (mannosyltransferase)
- KTR4 (putative mannosyltransferase)
- MEU1 (S-methyl-5-thioadenosine phosphorylase)
- MIT1 (mannosylinositol phosphorylceramide synthase catalytic subunit)
- MNN10 (alpha-1,6-mannosyltransferase)
- MNN2 (Mnn2p)
- MNN45
- MNN9 (mannosyltransferase complex subunit)
- MNT1 (alpha-1,2-mannosyltransferase KTR1)
- MNT2 (alpha-1,2-mannosyltransferase KRE2)
- MNT3 (Mnt3p)
- OCH1 (Och1p)
- PMT1 (dolichyl-phosphate-mannose-protein mannosyltransferase)
- PMT2 (dolichyl-phosphate-mannose-protein mannosyltransferase)
- PMT4 (dolichyl-phosphate-mannose-protein mannosyltransferase)
- PMT5 (putative dolichyl-phosphate-mannose--protein mannosyltransferase)
- PMT6 (dolichyl-phosphate-mannose-protein mannosyltransferase)
- PNP1 (purine-nucleoside phosphorylase)
- RHD1 (Rhd1p)
- RIT1 (tRNA A64-2'-O-ribosylphosphate transferase)
- SMP3 (glycosylphosphatidylinositol-alpha 1,2 mannosyltransferase)
- STT3
- TPS1 (alpha,alpha-trehalose-phosphate synthase (UDP-forming) TPS1)
- UGT51C1 (Ugt51c1p)
- URA5 (orotate phosphoribosyltransferase)
- VAN1 (Van1p)

GO term: glycosyltransferase activity
Catalysis of the transfer of a glycosyl group from one compound (donor) to another (acceptor).
Identifier: GO:0016757
Synonyms: transferase activity, transferring glycosyl groups; transglycosidase activity; transglycosylase activity
Parent terms: is a transferase activity
Child terms with annotated genes: UDP-glycosyltransferase activity (20); hexosyltransferase activity (83); pentosyltransferase activity (12)
